Organism: Homo sapiens
Source: Harmonizome dataset TargetScan Predicted Nonconserved microRNA Targets
Set type: microRNA
Association: target gene-microRNA associations predicted using nonconserved miRNA seed sequences
Measurement: association by computational motif search

Genes (163):
ABCB9, MYO1F, ACSBG1, DNAAF10, IL18, SLC22A9, TAF1A, NFX1, BATF, QRSL1, CFD, DDX52, IL17RA, VAX1, MINDY2, GSR, MCMDC2, SSC5D, MRPL30, NLRP12, SLC14A2, LNPK, GGA1, MRPL52, INIP,
DPP9, TMPRSS7, TRUB2, MATK, ZBP1, TECPR2, NDRG2, TMEM240, HAUS2, GDF2, ZNF697, MYO7B, RBBP5, PYCR3, KIF14, WDR25, AXIN1, PTPRN, CD82, RPL7L1, SLCO4A1, WSB1, MAP3K9, SWI5, CARD10,
SUN2, PROM1, GRIPAP1, CTSB, DNAJC22, ACSS1, LILRB1, TMEM38A, IDO1, HRCT1, C3orf62, LAIR1, GLMP, LGALS9C, RBL1, PPM1F, RFC2, CLEC11A, DAP3, HAUS7, METTL2B, PTGR2, CLCN6, FLT4, ACP7,
MTRFR, QRFPR, MANBAL, PADI3, MSANTD1, TRAPPC14, SLIT1, FAM89B, SGO1, NUP62, MROH6, PHLDA2, MED26, SHISA9, RPL28, NR1I2, ZNF764, MAFG, PCDHB9, INSR, GNB1L, EXOSC2, LRRN4CL, GALNT16, ATM,
C11orf24, ARMC10, SDK2, INF2, PHAX, RNF125, ANKRD54, SPN, USP47, GGT6, CRACR2B, SANBR, GATA2, BHMT2, YME1L1, PLXNA1, MATN1, DNAJC18, ABCB5, OGFR, MYOM3, TAF1, LRRTM1, H1-0, CUX1,
GRB10, C2orf72, GPR107, STEEP1, CERS1, URGCP, NFIC, RELT, IGF2R, INO80, CELSR1, C17orf75, CA7, CLCN7, CRTC1, LFNG, KPNA6, PRKCI, NOS1, SGK3, HAAO, GNAL, C8orf44-SGK3, NKX2-3, HELZ2,
GUCA1B, UNKL, NDEL1, EHD3, ZNF865, ULK1, NYAP1, GGPS1, CPM, TMEM184A, MAFK, PRXL2B, FANCA

Set: hsa-miR-4707-3p
Link: http://www.targetscan.org/cgi-bin/targetscan/vert_70/targetscan.cgi?mirg=hsa-miR-4707-3p
